TRPM6 human kinase ARCHS4 coexpression
Homo sapiens, Enrichr library ARCHS4 Kinases Coexp

Set type: genes whose expression correlates most with the named gene across public RNA-seq samples
Resource: http://amp.pharm.mssm.edu/archs4

Genes (299):
RPL19P1, NXPE4, MYO1A, RP1L1, BCL2L14, ATP1A4, ANKS4B, PLEKHG6, TLCD2, MUC17, MTMR11, PRR15L, OTOP2, GPA33, NR3C2, ERN2, ABCG2, SLC15A1, TRPV3, KRT20, SLC3A1, TCAF2, CEACAM1, GK5, FMO5,
MEFV, DISP2, CTC-428G20.1, MOGAT2, ZIK1P1, BCL2L15, GUCY2C, OTOA, ASPA, MALRD1, HEPH, UGT2B17, SLC13A2, ZG16, C1orf167, CYP4F3, IGSF23, MISP, BTNL8, MS4A12, ADGRE3, SLC60A2, SLC6A19, PTPRH, CES3,
C17orf78, LYPD8, FUT2, SMIM31, SLC13A1, FCGBP, KIR3DX1, FUT3, NXPE1, HSD17B11, RP11-453N18.1, LEAP2, CDX1, SIGLEC10, RP11-44F14.1, EPCAM, CAPN12, ACOT11, ATP8B1, ADTRP, TRABD2A, C2orf92, SLC51B, INAVA, HSD17B2,
SLC10A2, SLC26A3, ACSL5, NLRP6, SULT1A2, SLC5A12, HNF4G, LRRC66, USH1C, DAPK2, TSPAN8, GCNT3, CTC-281F24.3, MXD1, SLC6A4, CDHR2, CDHR5, MYCBPAP, MARVELD3, ANKRD44, ENPP7, VNN2, PDE4C, GGT6, IHH,
GSDMB, SCIN, GUCA2A, ANXA13, KCNJ13, RBM47, HELB, CES2, CSF2RA, STAP2, RP11-587D21.1, CPO, CR1, DPEP1, TRIM73, SLC7A9, ABCC13, SELENBP1, IZUMO2, PLA2G12B, ZNF716, ATF4P1, BTNL3, CLRN3, MUC12,
LGSN, TMEM253, FRMD1, SLFN12L, APOA4, ACE2, TPTE2P2, FAM3D, ISX, LGALS4, TMEM238L, SLC26A8, GUCA2B, SACK1F, ATF4P2, SI, MUC2, RP5-1000K24.2, TM4SF20, REXO1L1P, HNF4A, PIGR, ATP10B, CLCA4, NXNL2,
L3MBTL4, LCT, GIPC2, NLRP12, SLC9A3, MEP1A, NHERF4, ARHGAP26, LHFPL5, ZNF674, PLPBP, MGAM, ACOX1, UGT2A3, PPP5D1P, PBLD, CYP4F12, APOA1, SLC39A5, MCTP2, MEP1B, TNFRSF10C, FABP6, CEACAM7, KLRD1,
SLC51A, PKD1L2, VIL1, OLA1P3, ADGRG7, ENTPD8, GALR1, ST6GALNAC1, ITLN1, TMC7, MAOA, EFCAB3, ACE, ZZEF1, NR1I2, SLC17A4, XPNPEP2, FPR2, SLC30A2, AC156455.2, SACK1E, AMN, APOBEC1, ENPEP, BKGD,
NAAA, SDCBP2, MS4A10, PLS1, CLCA1, TSLIG3C, CHP2, VDR, FMO1, ZNF969P, CTC-470C15.1, GBA3, SLC67A1, CFLAR, AOC1, MOGAT3, FABP2, RP11-307A17.2, EFCAB12, CDH17, TMEM116, CDX2, FCAR, ENTPD5, ALDOB,
TMEM212, CA7, FUT6, RP11-534L6.3, TMEM154, LRRK2, RP3-354N19.3, GLIPR1L2, SLC23A1, CLN3, PPP1R14D, HYKK, PRAP1, CFAP92, B3GALT5, DGAT1, CCDC122, HSD11B2, STRC, MCF2L2, RBP2, TDP2, SPATA6L, RP11-484L7.2, CUBN,
EPS8L3, MUC3A, TM6SF2, CTD-2555K7.1, SLC5A1, LPIN3, SLC52A1, CYP3A5, DOCK8-AS1, C2orf81, LILRA2, HHLA2, RNF149, MORN3, SLC7A7, CA5A, AQP8, AP4S1, PHGR1, TMEM45B, TMEM236, TRIM31, SELENOP, FABP1, CA4,
PLB1, MUC13, ADAMDEC1, MTTP, SLC35A3, SULT1B1, RINL, TRPM4, SLC26A2, HCAR1, WHAMMP3, FADS6, HTR4, B4GALNT2, ALPK1, CFAP97D1, DHRS11, TPH2, ZDHHC15, VNN3P, NPAP1, ZNF99, TMIGD1, SLC14A2
